Structure: follicle cell of secondary follicle
Species: Mus musculus
Database: Alliance of Genome Resources curated wild-type expression
Identifier: EMAPA:29866
Parent terms: is a ovary follicle cell; part of ovary secondary follicle
Child terms with annotated genes: cumulus of secondary follicle (1); mural of secondary follicle (1); follicle cell of preantral follicle (4)
Aspect: anatomical structure

Genes expressed here (29):
- Amfr (autocrine motility factor receptor): (TS28, RNA in situ) PMID:19539053
- Amh (anti-Mullerian hormone): (TS28, immunohistochemistry) PMID:23769843
- Arid3a (AT-rich interaction domain 3A): (TS28, RNA in situ)
- B4galt2 (UDP-Gal:betaGlcNAc beta 1,4- galactosyltransferase, polypeptide 2): (TS28, RNA in situ) PMID:19539053
- Bbs7 (Bardet-Biedl syndrome 7): (TS28, RNA in situ) PMID:19539053
- Camta1 (calmodulin binding transcription activator 1): (TS28, RNA in situ) PMID:19539053
- Casp3 (caspase 3): (TS28, immunohistochemistry) PMID:23769843
- Ccm2 (cerebral cavernous malformation 2): (TS28, immunohistochemistry) PMID:26386873
- Col6a1 (collagen, type VI, alpha 1): (TS28, RNA in situ)
- Elavl2 (ELAV like RNA binding protein 2): (TS28, RNA in situ) PMID:19539053
- Folr1 (folate receptor alpha): (TS28, immunohistochemistry) PMID:29034232
- Hoxd1 (homeobox D1): (TS28, RNA in situ) PMID:11731253
- Hsd3b1 (hydroxy-delta-5-steroid dehydrogenase, 3 beta- and steroid delta-isomerase 1): (TS28, immunohistochemistry) PMID:23769843
- Kpna2 (karyopherin subunit alpha 2): (TS28, RNA in situ)
- Lama1 (laminin, alpha 1): (TS28, RNA in situ)
- Lbx2 (ladybird homeobox 2): (TS28, RNA in situ) PMID:20820887
- Lrrc17 (leucine rich repeat containing 17): (TS28, RNA in situ) PMID:19539053
- Nlrp9b (NLR family, pyrin domain containing 9B): (TS28, immunohistochemistry) PMID:32399794
- Npm3 (nucleoplasmin 3): (TS28, RNA in situ) PMID:12714744
- Nr5a2 (nuclear receptor subfamily 5, group A, member 2): (TS28, RNA in situ) PMID:16003771
- Pcsk6 (proprotein convertase subtilisin/kexin type 6): (TS28, RNA in situ) PMID:8698813
- Pdcd10 (programmed cell death 10): (TS28, immunohistochemistry) PMID:26386873
- Rab23 (RAB23, member RAS oncogene family): (TS28, RNA in situ) PMID:19539053
- Tgfbr3 (transforming growth factor, beta receptor III): (TS28, immunohistochemistry) PMID:18236212
- Tnc (tenascin C): (TS28, RNA in situ)
- Unc5c (unc-5 netrin receptor C): (TS28, RNA in situ) PMID:19539053
- Usp9x (ubiquitin specific peptidase 9, X chromosome): (TS28, immunohistochemistry) PMID:14516667
- Wt1 (WT1 transcription factor): (TS28, immunohistochemistry) PMID:23769843; (TS28, RNA in situ)
- Zfp69 (zinc finger protein 69): (TS28, RNA in situ) PMID:19539053

Further genes annotated to more specific terms (2):
- Hsd17b1 (hydroxysteroid (17-beta) dehydrogenase 1)
- Ihh (Indian hedgehog)
